N-acetylgalactosaminide beta-1,3-galactosyltransferase activity
Bos taurus, Gene Ontology annotations

Catalysis of the reaction: an N-acetyl-alpha-D-galactosaminyl derivative + UDP-alpha-D-galactose = a beta-D-galactosyl-(1->3)-N-acetyl-alpha-D-galactosaminyl derivative + UDP + H+.

Identifier: GO:0016263
Synonyms: glycoprotein-N-acetylgalactosamine 3-beta-galactosyltransferase activity
Parent terms: is a UDP-galactosyltransferase activity; is a beta-1,3-galactosyltransferase activity; is a catalytic activity, acting on a glycoprotein
Aspect: molecular function
Evidence codes: IBA biological aspect of ancestor; IEA electronic annotation; ISS sequence or structural similarity

Genes annotated directly (1):
- C1GALT1 (core 1 synthase, glycoprotein-N-acetylgalactosamine 3-beta-galactosyltransferase 1): enables, IEA; ISS; IBA

Shown not to apply (1):
- C1GALT1C1 (C1GALT1 specific chaperone 1): enables, ISS
